IRES-dependent translational initiation of linear mRNA
Homo sapiens, Gene Ontology annotations

The process where translation initiation recruits the 40S ribosomal subunits via an internal ribosome entry segment (IRES) before an AUG codon is encountered in an appropriate sequence context to initiate linear mRNA translation.

Identifier: GO:0002192
Parent terms: is a cap-independent translational initiation of linear mRNA
Aspect: biological process
Evidence codes: IDA direct assay

Genes annotated directly (1):
- RBM4 (RNA binding motif protein 4): involved in, IDA PMID:17284590
